Organism: Homo sapiens
Source: miEAA, GO Annotations mature

microRNAs (2):
hsa-miR-92a-3p hsa-miR-21-5p

microRNA set: positive regulation of leukocyte adhesion to vascular endothelial cell (GO:1904996)
